Relations of Homo sapiens NHLRC1 in curated interaction databases, through Pathway Commons

NHLRC1 interacts with AGL (BioGRID/HPRD) [PMID 17908927]; BECN1 (BioGRID) [PMID 31758957]; DVL2 (BioGRID) [PMID 22223637]; EPM2A (IntAct/BioGRID) [PMID 15930137, 16115820, 18029386, 18617530, 21505799, 22578008 and 6 more]; GYS1 (BioGRID) [PMID 16115820, 22578008]; HNRNPCL1 (BioGRID) [PMID 33961781]; HSP90AA1 (BioGRID) [PMID 22939624]; HSP90AB1 (IntAct) [PMID 22939624]; HSPA4 (BioGRID) [PMID 19892702]; NNAT (BioGRID) [PMID 21742036]; NUDC (IntAct) [PMID 25036637]; NUDCD3 (IntAct) [PMID 25036637]; PCK1 (BioGRID) [PMID 33961781]; PIK3C3 (BioGRID) [PMID 31758957]; PIK3R4 (BioGRID) [PMID 31758957]; PPP1R3C (BioGRID) [PMID 18029386, 18070875]; PRDM8 (BioGRID) [PMID 22961547]; STUB1 (BioGRID) [PMID 19892702, 21652633]; TK2 (BioGRID) [PMID 33961781]; TRIM47 (BioGRID) [PMID 33961781]; UBA1 (IntAct) [PMID 15930137]; UBE2D1 (IntAct/BioGRID) [PMID 15930137]; UBE2D3 (IntAct/BioGRID) [PMID 15930137, 22223637]; UBE2E1 (IntAct/BioGRID) [PMID 15930137]; UBE2H (IntAct/BioGRID) [PMID 15930137].
NHLRC1 interacts with UBE2N (BioGRID) [PMID 26546463].